# tnfsf13

Organism: Homo sapiens
Source: Harmonizome dataset GeneRIF Biological Term Annotations
Set type: biological term
Association: gene-biological term associations from literature-supported statements describing functions of genes
Measurement: association by literature curation

tumor necrosis factor (ligand) superfamily, member 13. The protein encoded by this gene is a member of the tumor necrosis factor (TNF) ligand family. This protein is a ligand for TNFRSF17/BCMA, a member of the TNF receptor family. This protein and its receptor are both found to be important for B cell development. In vitro experiments suggested that this protein may be able to induce apoptosis through its interaction with other TNF receptor family proteins such as TNFRSF6/FAS and TNFRSF14/HVEM. Alternative splicing results in multiple transcript variants. Some transcripts that skip the last exon of the upstream gene (TNFSF12) and continue into the second exon of this gene have been identified; such read-through transcripts are contained in GeneID 407977, TNFSF12-TNFSF13. [provided by RefSeq, Oct 2010] (NCBI Entrez Gene Database, 8741)

Genes (3):
EBF1, IRF8, TNFSF13
